Gene set: TG(20:4(5Z,8Z,11Z,14Z)/22:5(4Z,7Z,10Z,13Z,16Z)/22:6(4Z,7Z,10Z,13Z,16Z,19Z))
Species: Homo sapiens
Database: Harmonizome dataset HMDB Metabolites of Enzymes
Link: http://www.hmdb.ca/metabolites/HMDB54263
Set type: metabolite
Association: protein-metabolite associations by manual literature curation
Measurement: association by literature curation

Genes (34):
APOA1 APOA4 APOA5 APOB APOC3 APOE CD36 CEL CES1 CETP CPT1A CPT1B CPT2 DGAT1 DGAT2 LIPA LIPC LIPE LIPF LIPG LPL MGLL MOGAT1 MOGAT2 MOGAT3
MTTP P4HB PLB1 PNLIP PNLIPRP1 PNLIPRP2 PNPLA3 PNPLA4 SLC27A1
